PMC8927149-41419 2022 4666 MOESM8 ESM.xlsx-UP CONCvsDNT Ddit3 Jun-2000-2020 QIAGEN All Rights Reserved
Homo sapiens, Enrichr library Rummagene signatures

Study: PMC8927149
Set type: gene sets mined from supplementary tables of open-access papers
Resource: https://rummagene.com/

Labelled up (581):
ACER3, ACVR2B, ACVRL1, ADA, ADCY6, ADIPOR1, ADORA2A, ADORA2B, AFP, AGER, AGT, AIP, AKAP5, ALDH2, ALDH3A1, ALOX15, ALOX5, ALPL, ANGPT2, ANXA5, APOA1, APOE, APP, AR, ARMC10,
ARRB1, ARX, ATF1, ATF2, ATF3, ATF4, ATN1, ATOH7, ATP7B, ATP8A2, AURKB, AXIN1, AZGP1, BACH1, BAX, BCAR1, BDNF, BECN1, BIRC8, BLM, BMP2, BMP6, BMPR2, BOC, BRF1,
BRIP1, BTG2, BUB3, C5, CABLES1, CACNA1A, CALR, CAMP, CAPN3, CASZ1, CCKAR, CCL11, CCL13, CCL18, CCL3, CCL3L1, CCL3L3, CCL8, CCN5, CCNI, CCR1, CCT5, CD163, CD244, CD38,
CD44, CD9, CD99, CDCA2, CDH2, CDKN1B, CDT1, CDX2, CEBPA, CELA2A, CELA2B, CFP, CGGBP1, CHD4, CHKA, CHRFAM7A, CHRM2, CHRM3, CHRM4, CHRNA4, CHRNA7, CLEC2D, COL1A1, COMMD5, COMMD9,
CRABP1, CREB1, CREB3L1, CREBBP, CREM, CRTAP, CSF1, CSF1R, CSH1, CSH2, CSHL1, CTBP2, CTLA4, CTNNBIP1, CTSG, CTSZ, CXCL5, CXCL6, CXCR4, CXXC1, CYBA, CYP26B1, CYP27B1, CYP7A1, DAB2IP,
DACH1, DDB2, DDIT3, DDT, DDTL, DDX24, DHX8, DICER1, DKK2, DMD, DMP1, DNAJB6, DNAJC3, DNASE1L3, DRD1, DUOX2, DUSP1, DUSP5, EBF2, EBF4, ECSIT, EDN3, EGF, EGR1, EHF,
EHMT1, EHMT2, EID2, EIF2A, EIF2AK2, EIF2AK3, EIF2AK4, EIF4E, EIF4G2, ELAC2, ELAVL1, ELK1, ELK3, ELOA, EN1, EP300, EPAS1, EPHB2, ERBB4, ESR1, ESR2, ESRRA, ESRRG, ETS1, ETS2,
EZH2, F2, F2R, FAM3B, FANCA, FANCD2, FAS, FBXL12, FBXL17, FBXO25, FFAR3, FGF1, FGF19, FGF2, FH, FKBP1A, FKBP1C, FKBPL, FLT1, FMR1, FN1, FOS, FOXA1, FOXL2, FOXO4,
FRMD6, FSHB, FSHR, FXYD1, FYB1, GADD45G, GALR2, GC, GDNF, GFRA2, GH1, GH2, GLI1, GMFG, GNA15, GNG7, GNRH1, GPNMB, GPR34, GPR42, GPRC6A, GPX4, GRB2, HAS3, HDAC1,
HDAC3, HDAC4, HDAC7, HES1, HES6, HGF, HIC1, HIF1A, HOXA5, HOXC8, HOXD3, HP, HPGD, HPR, HPX, HRAS, HRG, HSD11B1, HSPA9, HTT, IDO1, IFIH1, IFITM2, IFITM3, IFNAR1,
IFNE, IFNG, IFNL1, IFNL2, IFNL3, IGF1, IGFBP7, IL10, IL13, IL17B, IL18, IL1A, IL1B, IL1RN, IL22, IL22RA1, IL36G, IL36R, IL5, IL6, IL6ST, ING1, ING2, ING3, ING5,
INSIG1, INSIG2, INSR, IRF8, IRS1, IRX5, ISL1, IVNS1ABP, JADE1, JAG2, JAKMIP1, JMJD1C, JUN, JUNB, KCNK9, KDM2B, KDM4D, KDM4E, KDM4F, KDM5B, KHDRBS2, KIDINS220, KLB, KLF11, KLF16,
KLF9, KMT2A, L1CAM, LEPR, LGALS8, LIF, LIPE, LMO4, LPIN1, LTF, LYN, MAGEA10, MAGEA11, MAGEA3, MAGEA4, MAGEA6, MAGEA8, MAGEA9, MAGEA9B, MAP2K1, MAP2K4, MAP3K1, MAP3K5, MAP3K8, MAPK1,
MAPK8, MAPK9, MAPT, MAT1A, MAT2A, MAT2B, MBTPS1, MC3R, MDM4, MECP2, MEMO1, MET, MFSD2A, MICU1, MMP1, MMP9, MOV10L1, MRGPRX2, MRGPRX3, MSI1, MSRA, MUC1, MXI1, MYF5, MYO5A,
MYOC, MYOG, N4BP2L2, NAB2, NASP, NCF2, NCOA2, NCOR2, NEFH, NEFL, NELFB, NF2, NFASC, NFE2L2, NFIC, NFKB2, NGF, NOC2L, NOP58, NOXO1, NPPA, NPPB, NPS, NR0B2, NR1I3,
NR2E1, NR3C1, NR3C2, NRAS, NREP, NRF1, NRG1, NRG2, NRN1, NSA2, NTF3, NTF4, NTRK1, NTRK2, NUCLEOLIN, NUP98, OGA, OLR1, ONECUT1, OSCAR, OSM, PAK1, PARG, PAX1, PBRM1,
PCBP4, PCGF2, PCLAF, PCSK4, PDE10A, PDGFB, PDLIM2, PDX1, PES1, PEX2, PEX5L, PHF1, PIK3CG, PIKFYVE, PIN1, PKD2, PLA2G2D, PLG, PLP1, POFUT1, POLDIP3, PON1, POR, POU2F2, POU4F1,
POU4F2, POU4F3, PPARA, PPARG, PPARGC1A, PPARGC1B, PPM1A, PPM1D, PPP1R13L, PPP2CA, PPP2R2C, PRKAR2A, PRKCA, PRKCB, PRKCD, PRKCE, PRKCZ, PRTN3, PSEN1, PTCRA, PTGDR2, PTH1R, PTPN11, PURA, RAB22A,
RABGEF1, RAC1, RACGAP1, RAF1, RARA, RARB, RASSF1, RCOR1, RCOR2, REST, RETN, RHOC, RNF126, RNF144B, RPL22, RPS6KA2, RPS6KB1, RTN4, RUNX3, RXRA, RYR3, S100A11, S100A4, S100B, SALL2,
SATB1, SBDS, SCAP, SCGN, SELPLG, SERPIND1, SH3TC2, SHC1, SIRT2, SLC12A2, SLC16A2, SLC20A2, SLC29A1, SLC6A12, SLU7, SMAD1, SMYD2, SNCA, SOCS3, SOD1, SOD2, SOX12, SOX6, SP1, SP100,
SP3, SPI1, SPP1, SPTAN1, SQSTM1, SRCAP, SREBF1, SREBF2, SRF, SSRP1, STMN1, STX6, SUPT16H, SUZ12, SYNM, TAC1, TADA3, TAOK2, TAS1R3, TCF21, TCL1A, TDO2, TEK, TENM1, TFRC,
TGFB1, TGFBR2, TLE1, TLR4, TLR7, TM7SF2, TMPRSS4, TNF, TNFRSF1A, TNFRSF9, TNFSF11, TNFSF12, TNFSF12-TNFSF13, TOP3A, TOR1A, TP73, TREM1, TRIB3, TRPA1, TRPM3, TRPV5, TSC2, TSPYL2, TUBB1, TWIST1,
TXN, TYROBP, UBE2E1, UCP1, ULBP1, ULBP2, ULBP3, ULK4, USP42, VCAN, VEGFA, VEGFB, VHL, VTN, WDR13, WDR82, WNT1, WNT16, WT1, XIAP, YEATS4, ZBTB49, ZBTB5, ZBTB7C, ZBTB8A,
ZFYVE16, ZNF148, ZNF217, ZNF346, ZNF451, ZXDC
